regulation of Rab protein signal transduction
Drosophila melanogaster, Gene Ontology annotations

Any process that modulates the frequency, rate or extent of Rab protein signal transduction.

Identifier: GO:0032483
Parent terms: is a regulation of small GTPase mediated signal transduction
Regulates: regulates Rab protein signal transduction
Aspect: biological process
Evidence codes: IBA biological aspect of ancestor; IDA direct assay; IMP mutant phenotype; ISM sequence model; ISS sequence or structural similarity

Genes annotated directly (11):
- Als2 (Amyotrophic lateral sclerosis 2): involved in, ISM PMID:16330212
- ca (claret): involved in, IDA PMID:15289618
- CG18659 (uncharacterized protein): involved in, ISS
- Crag (Calmodulin-binding protein related to a Rab3 GDP/GTP exchange protein): involved in, IDA PMID:23226104; IBA
- Gapvd1 (GTPase activating protein and VPS9 domains 1): involved in, ISM PMID:16330212
- pns (pinstripe): involved in, ISS
- Rab3-GEF (Rab3 GDP-GTP exchange factor): involved in, ISS; IBA
- Rabex-5 (Rabaptin-5-associated exchange factor for Rab5): involved in, IDA PMID:20736485; ISM PMID:16330212
- Rich (RIC1 homolog): involved in, IMP PMID:21835342
- Sbf (SET domain binding factor): involved in, IDA PMID:22648168
- spri (sprint): involved in, ISM PMID:16330212
